Set: utilization
Species: Homo sapiens
Database: Harmonizome dataset GeneRIF Biological Term Annotations
Set type: biological term
Association: gene-biological term associations from literature-supported statements describing functions of genes
Measurement: association by literature curation

Genes (101):
- LCN2 (lipocalin 2)
- WDTC1 (WD and tetratricopeptide repeats 1)
- PTPN6 (protein tyrosine phosphatase non-receptor type 6)
- PARP1 (poly(ADP-ribose) polymerase 1)
- VEGFA (vascular endothelial growth factor A)
- ST2 (suppression of tumorigenicity 2)
- TF (transferrin)
- SLC1A4 (solute carrier family 1 member 4)
- HEXIM1 (HEXIM P-TEFb complex subunit 1)
- KLK1 (kallikrein 1)
- WRN (WRN RecQ like helicase)
- LRRK2 (leucine rich repeat kinase 2)
- ITGA2B (integrin subunit alpha 2b)
- HEXIM2 (HEXIM P-TEFb complex subunit 2)
- CDK6 (cyclin dependent kinase 6)
- TREH (trehalase)
- IKBKG (inhibitor of nuclear factor kappa B kinase regulatory subunit gamma)
- EIF1 (eukaryotic translation initiation factor 1)
- CDK4 (cyclin dependent kinase 4)
- CHEK2 (checkpoint kinase 2)
- BMP2 (bone morphogenetic protein 2)
- SUMO3 (small ubiquitin like modifier 3)
- TOP2B (DNA topoisomerase II beta)
- IL6 (interleukin 6)
- RHOG (ras homolog family member G)
- APP (amyloid beta precursor protein)
- PRKAB1 (protein kinase AMP-activated non-catalytic subunit beta 1)
- E2F1 (E2F transcription factor 1)
- PFKFB3 (6-phosphofructo-2-kinase/fructose-2,6-biphosphatase 3)
- CD40 (CD40 molecule)
- NFKB1 (nuclear factor kappa B subunit 1)
- SLC2A1 (solute carrier family 2 member 1)
- ACVR2A (activin A receptor type 2A)
- CDKN1A (cyclin dependent kinase inhibitor 1A)
- C5AR2 (complement C5a receptor 2)
- TMPRSS6 (transmembrane serine protease 6)
- SLC1A5 (solute carrier family 1 member 5)
- PDE9A (phosphodiesterase 9A)
- MAPT (microtubule associated protein tau)
- UCP1 (uncoupling protein 1)
- PLIN5 (perilipin 5)
- IFNG (interferon gamma)
- CPT2 (carnitine palmitoyltransferase 2)
- MT1G (metallothionein 1G)
- CCR5 (C-C motif chemokine receptor 5)
- BMPR2 (bone morphogenetic protein receptor type 2)
- SUMO1 (small ubiquitin like modifier 1)
- BMP4 (bone morphogenetic protein 4)
- ENTPD1 (ectonucleoside triphosphate diphosphohydrolase 1)
- IRF3 (interferon regulatory factor 3)
- LDLR (low density lipoprotein receptor)
- TNNT2 (troponin T2, cardiac type)
- PRKCZ (protein kinase C zeta)
- EZR (ezrin)
- AGPS (alkylglycerone phosphate synthase)
- SRSF5 (serine and arginine rich splicing factor 5)
- CHEK1 (checkpoint kinase 1)
- KLF15 (KLF transcription factor 15)
- SRSF9 (serine and arginine rich splicing factor 9)
- SCO2 (synthesis of cytochrome C oxidase 2)
- IRF7 (interferon regulatory factor 7)
- TOP2A (DNA topoisomerase II alpha)
- RNF169 (ring finger protein 169)
- CD4 (CD4 molecule)
- UGT3A1 (UDP glycosyltransferase family 3 member A1)
- TGFB1 (transforming growth factor beta 1)
- HAMP (hepcidin antimicrobial peptide)
- ADIPOQ (adiponectin, C1Q and collagen domain containing)
- TLR9 (toll like receptor 9)
- TP53 (tumor protein p53)
- KHDRBS1 (KH RNA binding domain containing, signal transduction associated 1)
- SLC13A5 (solute carrier family 13 member 5)
- MYCBP (MYC binding protein)
- SLC52A3 (solute carrier family 52 member 3)
- ADARB1 (adenosine deaminase RNA specific B1)
- SRSF7 (serine and arginine rich splicing factor 7)
- PPARD (peroxisome proliferator activated receptor delta)
- PPARA (peroxisome proliferator activated receptor alpha)
- PLA2G4C (phospholipase A2 group IVC)
- CDC6 (cell division cycle 6)
- NFE2L2 (NFE2 like bZIP transcription factor 2)
- PCBP2 (poly(rC) binding protein 2)
- CXCR4 (C-X-C motif chemokine receptor 4)
- SUMO2 (small ubiquitin like modifier 2)
- ABL1 (ABL proto-oncogene 1, non-receptor tyrosine kinase)
- SRSF1 (serine and arginine rich splicing factor 1)
- ITIH4 (inter-alpha-trypsin inhibitor heavy chain 4)
- PRKN (parkin RBR E3 ubiquitin protein ligase)
- H6PD (hexose-6-phosphate dehydrogenase/glucose 1-dehydrogenase)
- ACTN3 (actinin alpha 3)
- SRSF2 (serine and arginine rich splicing factor 2)
- RGMA (repulsive guidance molecule BMP co-receptor a)
- CD36 (CD36 molecule (CD36 blood group))
- MAP3K8 (mitogen-activated protein kinase kinase kinase 8)
- F2R (coagulation factor II thrombin receptor)
- OXTR (oxytocin receptor)
- IL7 (interleukin 7)
- RBM4 (RNA binding motif protein 4)
- NTN1 (netrin 1)
- TERT (telomerase reverse transcriptase)
- TMOD1 (tropomodulin 1)
